Organism: Homo sapiens
Source: ChEA3 tissue library, all tissues
Content: genes co-expressed with the factor in samples of this tissue

Co-expressed genes (300):
SPAG11B, CCR9, LMBR1L, TARBP1, CARD14, N4BP2L2, ASB3, FSIP2, ZBTB8B, NUFIP1P1, HTN1, CCDC122, MORN1, ACOT11, ALG11, CFAP69, MCF2L2, FAM228B, SANBR, ZNF26, CYB5R5, HNRNPA1P54, CCDC30, AP004289.2, RP11-383J24.2,
EPB41L4A, RP11-1016B18.1, INTU, KLF8, RNFT2, KCNC4, RIN2, GSTO2, MIEF2, FAM47E, NME7, EFHC1, PAQR3, ZNF471, ZC3H11D, WTIP, OLA1P3, RP11-193I22.2, KIR3DX1, ZNF891, GNRHR2, SPATA6L, PCDHA4, ZSCAN30, KCNMB1,
SCOCP1, ADAMTSL3, ASPA, ZNF611, ZNF382, LRRIQ1, STAG3L4, MDM4, THAP5, CATSPERG, TOGARAM2, SPTLC3, PDE6A, ZNF519, RPAP2, ZNF774, TRIM73, FRK, KCNV1, ZNF320, RP11-536C10.3, RGSL1, PDZD7, OR7D2, YWHAQP5,
ATP9B, RP11-307A17.2, SCAND2P, TCF23, PGM5P2, ODF2L, SEC14L6, ZNF234, WDPCP, SHISA9, TCAF2, ASTN2, EFCAB3, SLC2A11, TMEM212, AL023806.1, RP11-484L7.2, ZNF793, FBXO48, SCRT1, ZNF280D, TMC2, CACNA1D, NPAP1, RP11-15G8.1,
POU5F2, RP11-551L14.4, PPM1K, HEMK1, SRPK2P1, SCAPER, ABCC9, ZNF385C, MTRFR, MBD5, ZNF431, RILPL1, RPL32P3, CDKL5, ONECUT3, RP11-153M7.3, KIAA1328, PKD1L2, AP4S1, FBXO15, HCAR1, C2orf92, ZNF667, DYNAP, BCAS4,
KCNJ6, TAC3, MIPOL1, TMEM106B, CYSLTR1, TEX35, PCDHB1, TBC1D32, C12orf76, HLA-L, MPV17L, UNC80, F2RL3, CFAP97D1, CNTN4, SPATA17, CACNA1A, SLC7A14, AC156455.2, THUMPD1, CA5A, GLIPR1L2, ZNF8, AKR1B15, AGO3,
RP11-187C18.4, ZNF674, CTD-2521M24.4, TMEM68, TTC7B, EPPIN, KCNK17, L3MBTL1, ZNF37A, NFX1, LINC02898, PCSK2, AL365202.1, MYLK3, RP11-402K9.1, CEP112, C4orf36, ZNF264, TMEM236, SLC9A4, BEX4, POTEC, USHBP1, RP1-76C18.1, SAG,
RPLP0P2, TMEM163, FOXL2NB, RP11-33B1.1, FAM221A, RP11-124L9.1, AC008072.1, RIMS2, CNGB1, RP11-460G11.2, CMB9-22P13.1, WHAMMP3, ARGLU1, FTO, RSPH3, FBXL2, XRCC2, ZNF445, PATE4, RP5-1000K24.2, CFL1P1, CLN5, GCG, GABPB2, ZNF785,
GALR1, ZDHHC15, KCTD9P1, PHC3, CSPG4P12, CCDC169, ATXN3, MRPS5, ABCA9, CTC-281F24.3, STPG1, LRRC37BP1, OPRD1, STK33, LUC7L, UNCX, ZBTB8A, KCNE4, MYCBPAP, HERC2P9, GTF2IRD2B, RPS6KA5, ZNF37BP, TOR1AIP2, LPIN1,
ZNF670-ZNF695, KB-1980E6.2, OR11A1, HELB, SPINK9, GPR137C, RASEF, ZNF829, RP11-619A10.1, RP11-455G16.1, GNG4, STARD9, FAM241A, SPC25, EP400P1, FAM227A, KCTD19, TMPRSS11BNL, LDHAL6CP, MPPED2, GTF2IRD2, AP006285.1, AP006285.2, CHST12, ZNF587,
SHOX, PATE2, REXO1L1P, TCTN1, KLHDC1, ZFP14, INSL6, HINFP, NPFFR1, PEX3, CTD-2245F17.3, MCOLN3, SLFN12L, AP002962.1, ZNF347, ALPK1, NXNL2, PHIP, TIGD1, ZNF70, CEP126, ELAVL4, PTEN, FRMPD3, PCDHGA8,
ZNF500, INO80C, NOPCHAP1, LHFPL5, ZNF621, EFCAB6, ZIK1P1, CEP43, C2orf81, MTCO1P1, TMEM182, GSG1, ZNF814, ORC4, ZNF506, SFT2D2, CTD-2554C21.2, CEP95, NAV1, EYS, RRN3P1, IGFL4, CYP3A5, CCDC125, TSLIG3C

Transcription factor: ZNF83 (zinc finger protein 83)
